Disease: GM2 gangliosidosis, AB variant
Species: Rattus norvegicus
Database: Rat Genome Database disease ontology annotations
Description: A GM2 gangliosidosis that is characterized by normal hexosaminidase A (HEXA) and hexosaminidase B (HEXB) but the inability to form a functional GM2 activator complex.
Identifier: DOID:4795
Synonyms: Activator Deficiency GM2 Gangliosidosis; Activator Deficient Tay Sachs Disease; Activator-Deficient Tay-Sachs Diseases; Gangliosidosis GM2, Type AB; GM2 Activator Deficiencies; GM2 activator deficiency
Parent terms: is a Tay-Sachs disease
Evidence codes: ISO sequence orthology; ISS sequence or structural similarity

Genes annotated directly (1):
- Gm2a (ganglioside GM2 activator): ISO from CTD; ISO from OMIM; ISO from ClinVar PMID:10364519; 1 more
